# bone marrow stromal cell

Organism: Homo sapiens
Source: Enrichr library Tissue Protein Expression from ProteomicsDB
Set type: proteins with high abundance in a cell line or tissue by mass spectrometry
Resource: https://www.proteomicsdb.org/

Genes (301):
CDC42BPG, ARMC5, EVI5, TOX3, NXPH4, AFF1, PNLIPRP3, TRHDE, OR51Q1, KCNJ14, GPR156, CXorf49, AMIGO3, TRAF3IP2, SLC25A37, ANKRD26, MCF2L, CEBPD, H2AZ2, RGS13, CDC42EP1, DNAH3, AVEN, HOMER2, PARM1,
HSPA1L, C15orf40, TLNRD1, BIK, ZNF428, PLEKHA6, TRIM35, CFAP299, OR51F2, FRAT1, TMEM71, DBF4B, MAGEB6, TSPAN32, CIMAP1D, CCDC166, EFCAB5, DCLRE1B, EXTL3, AFDN-DT, SH3YL1, TRIM24, OR7D4, PCDHGB1, VRTN,
TMEM266, AFTPH, TTC5, DDX11, NEBL, SRPK2, LHX1, DUSP18, ANXA2P2, FAM135B, RPH3AL, TMEFF1, MMP3, SEMA7A, FANCL, BAHCC1, FGF19, RBMS1, RNF7, ATG10, MCC, FXYD6P3, ZNF264, SLC27A6, ZNF683,
CIMIP6, LILRA1, SYNC, SGCZ, SLC12A5, ZRANB1, DDI1, SETMAR, KCNJ6, PITX2, C7orf57, GRIN2D, CNGA4, PLEKHH1, GEMIN6, CFAP96, HMX1, MT2A, ZNF302, JOSD2, SCMH1, WDR90, WTIP, C1QL4, RGPD8,
H3-5, XRCC3, OSMR, RGS8, DNMT3B, OR51V1, CBX6, ANKFN1, ZFAND2A, PRR3, MAML1, SOST, GPM6A, ARHGEF19, SACK1H, TCERG1L, SIX1, CPA5, TMEM127, SIPA1L2, NEURL2, ANKRD36, CCL7, SPSB1, ARSF,
DIRAS2, DGCR6, FSTL4, TMEM202, PER3, CCDC24, SCN2B, RNF223, CXXC4, TIGD4, TMEM225, RNF222, SYT5, CTC1, B9D1, CIP2A, PSTK, PCDH11Y, CNTROB, AREG, ATP11A, MAP7D3, TMEM218, BIRC7, TMPRSS15,
KCND3, OSR2, TTTY10, WDR38, HRCT1, PRSS1, BMP4, ZNF224, CCL8, TRIM6, MYT1L, TTC9, NLRP4, MFSD6L, MKX, RGS5, TACR3, SYT9, ZNF726P1, LARP4, ADAD1, OR6K6, FGF17, DNAH1, TUBA3E,
SCN1B, SIX2, EGFLAM, RASSF5, AGAP2, C1orf141, DNLZ, SYDE1, PTGDR, LRP3, SCT, ZNF48, DTX1, LY6G6F, PDE7B, CLDN9, OR10A7, RBM19, LRRC73, PPDPF, DEFB125, OR2F2, PRELID3A, ZNF695, TRIM34,
DCHS2, SRCIN1, CSF3R, CARINH, OR10X1, FRMPD1, OR5AC2, RBM43, AFG2B, DNAI1, RBM12B-AS1, COL11A1, SBK2, LIF, FAM161B, HMMR, KLHL5, KLHL28, KIF2B, KLK15, GRAMD1A, AVPI1, ETAA1, TEX26, GEMIN7,
ZNF517, BRD7, EP300, CPSF4L, ZNF536, USP6NL, IL12RB2, LOXL1, C1orf198, BRPF1, ZNF25, APOBEC3G, LTK, TAFA2, KRT82, RBFOX1, TFPI2, GPR108, CISH, PEAK1, GPR55, CYP2A13, TCF19, EDIL3, ZFAND2B,
TNFRSF11A, XKR6, PCDH10, ZNF439, B3GALT2, SCN5A, PRAME, SOX8, OR5D13, GFRAL, ZNF71, GAB1, NBPF1, KLHL15, ZNF334, LHFPL3, PDGFRA, KCNA7, ZNF76, SPINK6, LRIG1, DNAJB7, IL4, IL24, OR5M3,
MIR9-1HG, NKX6-3, TNFRSF19, PMM1, APC2, CD300LD, EXD3, ZNF44, KCNV1, CDC42EP3, MGAT4C, MAGEA9, SMARCA1, EVX2, CATSPER4, HMCN2, ANKRD36B, PLK1, KPNA5, CIROZ, BMP10, ABCA12, PDXDC2P, SPRED3, ADGRF4,
SLITRK3
